Organism: Mus musculus
Source: Gene Ontology annotations
Aspect: cellular component
Evidence codes: ISO sequence orthology

Genes annotated directly (3):
- Itgb2: part of, ISO
- Itgad: part of, ISO
- Itgb2l: part of, ISO

GO term: integrin alphaD-beta2 complex
An integrin complex that comprises one alphaD subunit and one beta2 subunit.
Identifier: GO:0034690
Synonyms: alphaD-beta2 integrin complex
Parent terms: is a integrin complex
